# PMC2536868__F7

Organism: Homo sapiens
Source: Harmonizome dataset PFOCR Pathway Figure Associations 2023
Set type: pathway

Pathways for major lipid metabolism (Pathway Figure Optical Character Recognition, )

Genes (15):
- PMVK (phosphomevalonate kinase)
- AGPAT3 (1-acylglycerol-3-phosphate O-acyltransferase 3)
- FAS (Fas cell surface death receptor)
- ACE (angiotensin I converting enzyme)
- GPAM (glycerol-3-phosphate acyltransferase, mitochondrial)
- AACS (acetoacetyl-CoA synthetase)
- SQLE (squalene epoxidase)
- FDPS (farnesyl diphosphate synthase)
- ACLY (ATP citrate lyase)
- FADS1 (fatty acid desaturase 1)
- CRAT (carnitine O-acetyltransferase)
- NSDHL (NAD(P) dependent 3-beta-hydroxysteroid dehydrogenase NSDHL)
- LSS (lanosterol synthase)
- PC (pyruvate carboxylase)
- FADS2 (fatty acid desaturase 2)

Study: PMC2536868
Link: https://pfocr.wikipathways.org/figures/PMC2536868__F7.html
